ABHD18 (Homo sapiens): relations recorded in curated interaction databases

ABHD18 interacts with ABTB2 (BioGRID) [PMID 33961781]; APLNR (IntAct/BioGRID) [PMID 28514442, 33961781]; BPNT1 (IntAct/BioGRID) [PMID 28514442, 33961781]; CABP2 (BioGRID) [PMID 33961781]; CAPZB (BioGRID) [PMID 35271311]; CD79A (IntAct/BioGRID) [PMID 28514442, 33961781]; CSNK2A2 (BioGRID) [PMID 35271311]; DGCR2 (BioGRID) [PMID 33961781]; DNAJA2 (BioGRID) [PMID 33961781]; FSCN1 (BioGRID) [PMID 33961781]; GLMP (IntAct/BioGRID) [PMID 28514442, 33961781]; GPR182 (BioGRID) [PMID 33961781]; HSPD1 (IntAct/BioGRID) [PMID 28514442, 33961781]; IMPDH1 (IntAct/BioGRID) [PMID 28514442, 33961781]; LAMP2 (IntAct/BioGRID) [PMID 28514442, 33961781]; MGAT5B (IntAct/BioGRID) [PMID 28514442, 33961781]; MTRF1 (BioGRID) [PMID 33961781]; P2RY10 (BioGRID) [PMID 33961781]; PDCD1 (IntAct/BioGRID) [PMID 28514442, 33961781]; PDCD2 (BioGRID) [PMID 33961781]; PFDN5 (BioGRID) [PMID 33961781]; PRIMPOL (IntAct/BioGRID) [PMID 28514442, 33961781]; RAMP2 (BioGRID) [PMID 33961781]; SELENOO (IntAct/BioGRID) [PMID 26186194, 28514442, 33961781]; SLC2A12 (IntAct/BioGRID) [PMID 28514442, 33961781].
ABHD18 interacts with SLC31A1 (BioGRID) [PMID 33961781]; SRP19 (BioGRID) [PMID 35271311]; SRP72 (BioGRID) [PMID 35271311]; TOR1AIP2 (IntAct/BioGRID) [PMID 28514442, 33961781]; VSIG4 (IntAct/BioGRID) [PMID 26186194, 28514442]; YBEY (IntAct/BioGRID) [PMID 28514442, 33961781]; ZRANB1 (BioGRID) [PMID 35944360].